Organism: Homo sapiens
Source: TransmiR v3, ChIP-seq

Level 1: binding at a predicted promoter (7):
hsa-mir-12136, hsa-mir-7-3, hsa-mir-4999, hsa-mir-3145, hsa-mir-4793, hsa-mir-4761, hsa-mir-4485

Level 2: binding at a promoter supported by high-throughput data (2):
hsa-mir-3651, hsa-mir-4727

Transcription factor: ZBTB3 (zinc finger and BTB domain containing 3)
